# ING1

Organism: Homo sapiens
Source: miEAA, miRTarBase mature

microRNAs (41):
- hsa-miR-6778-5p
- hsa-miR-6779-5p
- hsa-miR-3714
- hsa-miR-4648
- hsa-miR-4284
- hsa-miR-7977
- hsa-miR-602
- hsa-miR-30b-3p
- hsa-miR-103a-3p
- hsa-miR-3909
- hsa-miR-662
- hsa-miR-4318
- hsa-miR-7106-5p
- hsa-miR-4654
- hsa-miR-5193
- hsa-miR-676-3p
- hsa-miR-6883-5p
- hsa-miR-149-3p
- hsa-miR-548an
- hsa-miR-3908
- hsa-miR-1233-5p
- hsa-miR-6780a-5p
- hsa-miR-3689b-3p
- hsa-miR-6785-5p
- hsa-miR-24-3p
- hsa-miR-3065-5p
- hsa-miR-6852-3p
- hsa-miR-2355-3p
- hsa-miR-383-3p
- hsa-miR-134-3p
- hsa-miR-3689c
- hsa-miR-2054
- hsa-miR-1273h-5p
- hsa-miR-4728-5p
- hsa-miR-3689a-3p
- hsa-miR-660-3p
- hsa-miR-380-3p
- hsa-miR-4769-5p
- hsa-miR-4646-3p
- hsa-miR-6799-5p
- hsa-miR-7159-5p
